Gene set: pcsk9
Organism: Homo sapiens
Source: Harmonizome dataset GeneRIF Biological Term Annotations
Set type: biological term
Association: gene-biological term associations from literature-supported statements describing functions of genes
Measurement: association by literature curation
proprotein convertase subtilisin/kexin type 9. This gene encodes a member of the subtilisin-like proprotein convertase family, which includes proteases that process protein and peptide precursors trafficking through regulated or constitutive branches of the secretory pathway. The encoded protein undergoes an autocatalytic processing event with its prosegment in the ER and is constitutively secreted as an inactive protease into the extracellular matrix and trans-Golgi network. It is expressed in liver, intestine and kidney tissues and escorts specific receptors for lysosomal degradation. It plays a role in cholesterol and fatty acid metabolism. Mutations in this gene have been associated with autosomal dominant familial hypercholesterolemia. Alternative splicing results in multiple transcript variants. [provided by RefSeq, Feb 2014] (NCBI Entrez Gene Database, 255738)

Genes (28):
- ADAMTS4 (ADAM metallopeptidase with thrombospondin type 1 motif 4)
- ANXA2 (annexin A2)
- APLP2 (amyloid beta precursor like protein 2)
- APOA1 (apolipoprotein A1)
- APOB (apolipoprotein B)
- APOE (apolipoprotein E)
- APOM (apolipoprotein M)
- BACE1 (beta-secretase 1)
- BIRC2 (baculoviral IAP repeat containing 2)
- FURIN (furin, paired basic amino acid cleaving enzyme)
- GGT1 (gamma-glutamyltransferase 1)
- HNF1A (HNF1 homeobox A)
- LDLR (low density lipoprotein receptor)
- LIPG (lipase G, endothelial type)
- LPA (lipoprotein(a))
- LRP1 (LDL receptor related protein 1)
- LRP8 (LDL receptor related protein 8)
- MYLIP (myosin regulatory light chain interacting protein)
- NFKB1 (nuclear factor kappa B subunit 1)
- OSM (oncostatin M)
- PCSK5 (proprotein convertase subtilisin/kexin type 5)
- PCSK9 (proprotein convertase subtilisin/kexin type 9)
- PLA2G7 (phospholipase A2 group VII)
- PPARA (peroxisome proliferator activated receptor alpha)
- RETN (resistin)
- SREBF1 (sterol regulatory element binding transcription factor 1)
- SREBF2 (sterol regulatory element binding transcription factor 2)
- VLDLR (very low density lipoprotein receptor)
